Curated Gene Ontology annotations of one organism
Evidence codes: ISS sequence or structural similarity

sialate O-acetylesterase activity (molecular function, GO:0001681)
- HE (Hemagglutinin-esterase): enables, ISS

Organism: Bovine coronavirus LY-138
